Organism: Homo sapiens
Source: ChEA3 tissue library, retina
Content: genes co-expressed with the factor in samples of this tissue

Co-expressed genes (300):
RASSF3 VANGL1 RAB29 PIK3CD STARD4 ANKRD52 EIF4G1 CHMP4C ITPR3 SLC16A13 TTPAL ELF4 SP6 VAMP3 SLC23A3 VARS1 SHMT1 DHCR24 FLII VAT1 SATB2 SLC50A1 SLC25A43 LDLR WASHC5
MYO1C STK4 ZNF600 ULBP3 SOAT1 DIAPH1 TMEM63A RP11-33O4.2 ACO1 TMED6 PTPN14 ZC3HAV1 NPC1 DSG2 VPS26C ZNF860 PLP2 IGF2R SHKBP1 IQGAP1 RHBDF2 JHY WASF2 MICE ASAP1
PIEZO1 TRIM7 SNX7 RPS6KA1 DPP9 ULBP1 ZFP64 AIFM2 NAP1L4P1 MLEC B4GALT5 UHMK1 RGL3 SNX9 RNPEP PTBP3 TTC7A FKBP1A SLC25A37 SLC8B1 ZNF217 FASN PRKD2 HECTD3 SLC7A1
NFATC1 SH2D5 CPNE2 ADORA2B SBNO2 LASP1 PARP12 PRKAG2 C1QL4 SLC30A7 ADIPOR2 SPR CPNE8 TICAM1 ASCC2 PLEKHM1 DGKZ SNAI3 MLXIP MCTP1 BAIAP2L1 SLC22A13 KIF1C RIPK2 SEC16A
EPOR ADM2 PFN1 NFKB2 PCBP2P1 ARMC7 CHRAC1 ARHGAP29 ETS1 PADI3 CC2D1B VPS4B RBMS2 FRMD8 OTUB2 AGRN POMGNT1 PLEC OCLN LIPA IL17RA DENR TEAD4 ADGRG6 ELOVL1
RRAGC REXO1 CD2AP STK10 MAPRE1 CSNK1D ORMDL2 MTHFD1 RNPEPL1 PPP6R1 RAPH1 TMBIM1 KIRREL1 MGLL NECAP2 PRICKLE3 ISM1 LGALS2 VRK2 ARHGAP27 SMURF1 MET KIAA0930 SACK1G DAG1
GCH1 ZDHHC3 GALNS SLC9A1 RUNX1 GMIP BCL9L KHSRP LARP1 TRIM25 ENTREP3 KRT18P62 TCF7 SPATA12 TNFRSF10A MPZL1 METTL27 LBX2 RP11-383F6.1 SMAD3 TBXA2R FLCN ELK1 SAMD4B RELA
MPST CDC42SE1 GCLM ESYT1 PIP5KL1 ANKS6 AP1M2 FAM91A1 TRIP10 TMEM102 NPLOC4 ANO6 SLC39A14 PABPC1 TMED5 CKLF ARHGEF5 STT3A GMDS ZSCAN22 ADGRE5 PGAM1P7 RP11-544M22.13 PCNX3 EGFR
CNOT12 MOB3A PNKP EIF3I PRRC2A MCU MVD TSSK5P PDGFB SHC1 MOV10 UBE2FP1 PROSER2 PSD4 GJC1 BCAR3 SLC36A1 DIO1 RP11-438J1.1 PCYT1A TFE3 SPATC1 RP5-862P8.2 SLC41A2 NDE1
CELSR1 RHEBL1 PSMD11 DMKN BLTP2 ATIC POLR1A GRB7 GARS1 LIF PPFIBP1 BATF3 CLPTM1L FOSL2 MAVS DGAT2 ANKRD11 RBP5 SLC4A11 RNF114 PLEKHM2 DFFA RHOF SH3KBP1 CTNS
ITPRIPL2 NUAK2 ZNF707 EPHA2 UGT2B7 APOBEC3B HMGXB3 EHD1 CTNNA1 AHNAK RAET1K SH2B3 LURAP1 DPAGT1 TRIP12 JPT2 ROR1 RIGI SEC61A1 ADAMTSL5 CSNK2A1 BCORL1 PAQR7 TCF19 TRIM11
SLC35D2 CDC42BPG GNPNAT1 ARHGAP8 YARS1 APEH SLC38A12 ARHGEF10 LATS2 HELZ2 SLC43A1 BAK1 GPRC5D ALS2CL SPATA32 CMTM8 AL589743.1 TRIM14 TXLNA IL23A NBEAL2 SLC31A2 AK3P5 AMMECR1L ERRFI1

Transcription factor: HNF4G (hepatocyte nuclear factor 4 gamma)
